# ccnb2

Organism: Homo sapiens
Source: Harmonizome dataset GeneRIF Biological Term Annotations
Set type: biological term
Association: gene-biological term associations from literature-supported statements describing functions of genes
Measurement: association by literature curation

cyclin B2. Cyclin B2 is a member of the cyclin family, specifically the B-type cyclins. The B-type cyclins, B1 and B2, associate with p34cdc2 and are essential components of the cell cycle regulatory machinery. B1 and B2 differ in their subcellular localization. Cyclin B1 co-localizes with microtubules, whereas cyclin B2 is primarily associated with the Golgi region. Cyclin B2 also binds to transforming growth factor beta RII and thus cyclin B2/cdc2 may play a key role in transforming growth factor beta-mediated cell cycle control. [provided by RefSeq, Jul 2008] (NCBI Entrez Gene Database, 9133)

Genes (9):
HMGA1, CCNB2, CDK5RAP3, CCNB1, CCNA1, PRM2, HMGA2, PRM1, AGER
